# hypokalemic periodic paralysis

Organism: Homo sapiens
Source: Rat Genome Database disease ontology annotations
Evidence codes: EXP inferred from experiment; IAGP association of genotype and phenotype; ISS sequence or structural similarity

An autosomal dominant familial disorder characterized by recurrent episodes of skeletal muscle weakness associated with falls in serum potassium levels. The condition usually presents in the first or second decade of life with attacks of trunk and leg paresis during sleep or shortly after awakening. Symptoms may persist for hours to days and generally are precipitated by exercise or a meal high in carbohydrates. (Adams et al., Principles of Neurology, 6th ed, p1483)

Genes annotated directly (3):
- KCNE3 (potassium voltage-gated channel subfamily E regulatory subunit 3): IAGP PMID:11207363
- SCN4A (sodium voltage-gated channel alpha subunit 4): EXP from CTD PMID:11912116; IAGP from ClinVar PMID:10534266; IAGP from ClinVar PMID:10944223; 8 more
- CACNA1S (calcium voltage-gated channel subunit alpha1 S): EXP from CTD PMID:11912116; IAGP from ClinVar PMID:10590402; IAGP from ClinVar PMID:11034874; 13 more

Further genes annotated to more specific terms (4):
SLC25A26, CLCN1, HLA-B, KCNJ18

Identifier: DOID:14452
Synonyms: familial hypokalemic periodic paralysis; familial periodic paralysis; HOKPP; HYPOKPP; HYPOPP; Periodic Paralysis- Hypokalemics
Parent terms: is a familial periodic paralysis
Child terms with annotated genes: Hypokalemic Periodic Paralysis, Type 2 (1); Hypokalemic Periodic Paralysis, Type 1 (4); Thyrotoxic Periodic Paralysis (3)
